protein disulfide isomerase activity
Candida dubliniensis CD36, Gene Ontology annotations

Catalysis of the rearrangement of both intrachain and interchain disulfide bonds in proteins.

Identifier: GO:0003756
Synonyms: disulphide bond formation; protein disulfide-isomerase; protein disulphide isomerase activity; protein thiol-disulfide exchange; protein thiol-disulphide exchange
Parent terms: is a intramolecular oxidoreductase activity, transposing S-S bonds; is a catalytic activity, acting on a protein
Aspect: molecular function
Evidence codes: IEA electronic annotation

Genes annotated directly (1):
- CD36_81040 (uncharacterized protein): enables, IEA
